cyp1a12
Homo sapiens, Harmonizome dataset GeneRIF Biological Term Annotations

Set type: biological term
Association: gene-biological term associations from literature-supported statements describing functions of genes
Measurement: association by literature curation

Genes (7):
CYP17A1, CYP1A1, CYP1A2, CYP2C9, HNF4A, NCOA1, PPARGC1A
